Organism: Homo sapiens
Source: GenCC gene-disease validity submissions

Genes (1):
- NEU1 (neuraminidase 1): strong (autosomal recessive, Genomics England PanelApp); strong (autosomal recessive, Labcorp Genetics (formerly Invitae)) PMID:9054950 PMID:10767332; definitive (autosomal recessive, G2P) PMID:8985184 PMID:9054950; strong (autosomal recessive, PanelApp Australia) PMID:8985184 PMID:9054950; 1 more

Disease: sialidosis type 2
Identifier: MONDO:0009738
